Hmr (Hybrid male rescue)
Drosophila melanogaster, TransmiR v3, ChIP-seq

Level 1: binding at a predicted promoter (93):
dme-mir-92b, dme-mir-9377, dme-mir-4960, dme-let-7, dme-mir-311, dme-mir-1012, dme-mir-8, dme-mir-998, dme-mir-10404, dme-mir-308, dme-mir-2282, dme-mir-2281, dme-mir-996, dme-mir-9b, dme-mir-2a-2, dme-mir-1016, dme-mir-10, dme-mir-2501, dme-mir-4959, dme-mir-305, dme-mir-317, dme-mir-4977, dme-mir-4981, dme-mir-282, dme-mir-4969,
dme-mir-999, dme-mir-2489, dme-mir-2a-1, dme-mir-4974, dme-mir-2283, dme-mir-275, dme-mir-125, dme-mir-982, dme-mir-277, dme-mir-34, dme-mir-4983, dme-mir-310, dme-mir-4955, dme-mir-9381, dme-mir-281-2, dme-mir-2b-2, dme-bantam, dme-mir-3644, dme-mir-4943, dme-mir-100, dme-mir-2279, dme-mir-1013, dme-mir-4954, dme-mir-991, dme-mir-4962,
dme-mir-4985, dme-mir-2500, dme-mir-1003, dme-mir-4949, dme-mir-2493, dme-mir-4956, dme-mir-992, dme-mir-2498, dme-mir-278, dme-mir-4978, dme-mir-1015, dme-mir-965, dme-mir-184, dme-mir-7, dme-mir-967, dme-mir-312, dme-mir-1005, dme-mir-9388, dme-mir-92a, dme-mir-4950, dme-mir-9380, dme-mir-281-1, dme-mir-4968, dme-mir-4942, dme-mir-1001,
dme-mir-303, dme-mir-9375, dme-mir-4984, dme-mir-9c, dme-mir-11, dme-mir-4945, dme-mir-33, dme-mir-986, dme-mir-79, dme-mir-279, dme-mir-9373, dme-mir-9379, dme-mir-313, dme-mir-3641, dme-mir-9374, dme-mir-306, dme-mir-4944, dme-mir-4967
